Memory Disorder, Spatial
Homo sapiens, DisGeNET, all sources

UMLS: C0751294
Class: Mental or Behavioral Dysfunction

Score 0.3 or more (43):
- ACHE (acetylcholinesterase (Yt blood group))
- APP (amyloid beta precursor protein)
- AVP (arginine vasopressin)
- BCL2 (BCL2 apoptosis regulator)
- CHD1 (chromodomain helicase DNA binding protein 1)
- CHRM1 (cholinergic receptor muscarinic 1)
- CHRNA7 (cholinergic receptor nicotinic alpha 7 subunit)
- COMT (catechol-O-methyltransferase)
- DRD2 (dopamine receptor D2)
- GABRA5 (gamma-aminobutyric acid type A receptor subunit alpha5)
- GRPR (gastrin releasing peptide receptor)
- HLA-DPB1 (major histocompatibility complex, class II, DP beta 1)
- HTR1A (5-hydroxytryptamine receptor 1A)
- HTR6 (5-hydroxytryptamine receptor 6)
- HTR7 (5-hydroxytryptamine receptor 7)
- IGF2 (insulin like growth factor 2)
- IL1B (interleukin 1 beta)
- INS (insulin)
- LNPEP (leucyl and cystinyl aminopeptidase)
- MAPT (microtubule associated protein tau)
- MDK (midkine)
- MIF (macrophage migration inhibitory factor)
- NQO2 (N-ribosyldihydronicotinamide:quinone dehydrogenase 2)
- NPY (neuropeptide Y)
- PRKN (parkin RBR E3 ubiquitin protein ligase)
- PNOC (prepronociceptin)
- PSEN1 (presenilin 1)
- REL (REL proto-oncogene, NF-kB subunit)
- SLC6A3 (solute carrier family 6 member 3)
- SLC6A4 (solute carrier family 6 member 4)
- STAT3 (signal transducer and activator of transcription 3)
- SYP (synaptophysin)
- VEGFA (vascular endothelial growth factor A)
- KL (klotho)
- AKAP5 (A-kinase anchoring protein 5)
- MAGI2 (membrane associated guanylate kinase, WW and PDZ domain containing 2)
- SIGMAR1 (sigma receptor chaperone 1)
- HRH3 (histamine receptor H3)
- GIT1 (GIT ArfGAP 1)
- CALY (calcyon neuron specific vesicular protein)
- SPHK2 (sphingosine kinase 2)
- SLC17A7 (solute carrier family 17 member 7)
- SLC17A6 (solute carrier family 17 member 6)
